# succinate-CoA ligase complex (GDP-forming)

Organism: Rattus norvegicus
Source: Gene Ontology annotations
Aspect: cellular component
Evidence codes: IDA direct assay; ISO sequence orthology

A heterodimeric enzyme complex, usually composed of an alpha and beta chain. Functions in the TCA cycle, hydrolyzing succinyl-CoA into succinate and CoA, thereby forming GTP.

Genes annotated directly (2):
- Suclg2 (succinate-CoA ligase GDP-forming subunit beta): part of, IDA PMID:7430155; ISO
- Suclg1 (succinate-CoA ligase GDP/ADP-forming subunit alpha): part of, IDA PMID:7430155; ISO

Identifier: GO:0045244
Synonyms: succinyl-CoA synthetase, GDP-forming
Parent terms: is a succinate-CoA ligase complex
